Organism: Mus musculus
Source: MSigDB 2026.2.Mm, GO biological process

Members (125):
Ces1f, Abcg5, Washc1, Nfkbia, Abca1, Yjefn3, Apoa5, Syt7, Vps51, Gramd1c, Osbp, Scarb1, Apom, Tsku, Apoa4, Cftr, Sirt1, Ldlrap1, Arl8b, Pparg, Nr1h3, Gps2, Apoc2, Snord60, Pon1,
Lipa, Vps52, Npc1l1, Pla2g10, Stard4, Nfkb1, Hnf1a, Msr1, Star, Cd36, Tspo2, Vapa, Tmem97, Gsk3a, Abca12, Abcb4, Npc1, Naxe, Arv1, Abca3, Tpcn2, Ces1a, Anxa2, Scp2, Nr1h2,
Gramd1a, Osbpl2, Abca2, Lamtor1, Npc2, Trem2, Gsk3b, Sec24a, Mpo, Zdhhc8, Apoc3, Ldlr, Abca8b, Vps54, Eepd1, Apoe, Lcat, Abca5, Relch, Gramd1b, Abca7, Irak1, Pcsk9, Cav1, Pltp,
Nus1, Ptch1, Stard3nl, Vapb, Soat2, Apob, Lipg, Lipc, Abca13, Apoa2, Stx12, Spg11, Mttp, Abca8a, Rab7, Serac1, Apoa1, Commd1, Lrp1, Furin, Adipoq, Vps53, Osbpl6, Card6, Abcg4,
Abcg8, Vps4a, Abcg1, Osbpl1a, Rilp, Srebf2, Apof, Comt, Pip4k2a, Soat1, Ces1g, Tspo, Shh, Ttc39b, Fabp1, Stard5, Vps4b, Mapk3, Smpd1, Lrp6, Ces1e, Stard3, Apoc1, Egf, Dctn1

Gene set: GOBP_STEROL_TRANSPORT
sterol transport
Exact source: GO:0015918
